# adult ovary

Organism: Homo sapiens
Source: Harmonizome dataset HPM Cell Type and Tissue Protein Expression Profiles
Set type: cell type or tissue
Association: protein-cell type or tissue associations by differential expression of protein across tissues and cell types
Measurement: protein expression by mass spectrometry

High expression (232):
KCNH4, FBXO3, AQR, ADAM33, ZNF362, DDR2, AKR1B10, SERPINE1, SMAD9, TRIM13, SEMA6D, NOX5, DNAJC13, BPI, MSMO1, CYREN, TENM4, ABCD2, FOXO3, GALNT12, CNOT9, GALP, ARMCX5, AP1S3, DZIP1,
EXOC2, HACD2, NUP43, CAB39L, ECM2, TRIM24, JSRP1, ARL2BP, PHOX2A, AIRIM, CCDC120, FECH, USP9X, MRPL32, ITPR2, PNPLA6, PCDH20, LPCAT3, DAD1, ZCCHC24, TTC23L, SMPD4, PKD2L1, DPP9, SLC12A9,
MAT1A, DSE, CETN3, CHAC2, MORF4L2, ZNF768, ILDR1, CTSD, SLIT2, HIF1AN, PTPRK, COG6, ENY2, CDC16, AKT3, FTSJ1, ANXA5, IPO11, PAPPA, GARIN6, CUL4B, PLP2, COL6A6, P3H3, RAB21,
CEP68, ZNF728, RBM12B, HMGN3, ZNF611, MGST3, ARHGEF17, ZNF414, HGS, NEMP1, RASA1, FRMD8, GREB1L, APOA5, NMNAT3, ZNF718, CACHD1, SELENOT, GREB1, TBC1D23, GBF1, NDRG3, KRABD3, EXOC1, BTBD16,
CSNK1A1, GALNT10, ENPP2, EXOC6B, NUP205, SIGMAR1, WASHC4, RPL36A, MAT2A, FBXO7, UBE3A, PDIA6, QKI, C22orf15, VPS41, FOCAD, NBAS, HAP1, SMYD5, ELP2, MAP3K5, POLDIP2, SAR1A, PTPRA, NAB2,
MLLT1, TMBIM1, ACBD3, KIAA0825, RBMS1, ZNF529, POMK, CUL4A, ARFGEF1, DNASE1L1, NELFCD, TNPO3, FAM47C, DDOST, SLC39A9, GCNT4, ANKRD18A, C19orf67, ZKSCAN2, RAB11FIP3, SLC4A11, FKBP1B, AP3B1, DAPK3, ANKRD35,
CIAPIN1, UCHL3, COG3, AFAP1, ZNF570, SMAD4, LSM3, ZNF420, ZNF208, KCTD5, PEX11B, FNTA, MAP3K6, POGLUT3, SMAD2, SLC25A24, EIF3M, CACNA1A, SUSD2, ICE1, PLXNC1, IFIT1B, TMEM97, UNC80, TIPRL,
PITPNM3, MSRA, NRK, CCDC149, KLB, ANKS1B, ZNF540, CD82, SSR1, DNHD1, ZNF579, BCKDK, CDK4, XPO7, VPS26B, ZNF90, EIF2B1, TUBGCP3, WDR11, RPL27A, ZNF98, XPO1, ZNF415, ZSCAN22, ZNF117,
ZNF471, ZNF676, KRT77, STMN2, SDCBP, DDB1, MIOS, RPL39, SNX9, ZNF331, ZNF841, ZNF791, ZNF546, ZNF492, CD14, FUCA2, ATXN7, USP9Y, LRRC41, RPL15, SESN2, RPL36, RPL36AL, ZNF729, CPSF1,
ZNF660, MYD88, IFIH1, ARL15, CUL1, RPN2, EEF1A1

Low expression (299):
NOL4L, FREM2, CLASP2, RIC8B, F8A2, NEDD8, RANBP9, CEMIP2, TSSC4, LYRM7, YIF1B, PSMC4, LCLAT1, KRT72, MLST8, TTC19, PRKCZ, ABL2, UQCC2, D2HGDH, TAB1, PRPF18, HCRT, GRSF1, RPTOR,
TTC39C, VIPAS39, PTGES3, RABIF, TANGO2, MTMR3, AGGF1, ARHGAP26, CCDC40, AIMP1, VPS33A, MRPS9, CWF19L1, STARD9, TIMM10B, DNM2, VRK3, KYAT1, APOL2, F8A1, FLAD1, UBE2J1, F8A3, LRIF1, BCAS3,
H2BC1, SUCLG1, AGPAT5, KHDRBS1, WDR70, YARS2, ABCB7, EPHA3, HMGA1, DYNLRB2, TIGAR, CCT5, FRMPD4, CIAO3, RAB24, PKIB, WDR64, GLMN, AAAS, MRNIP, POLR2J2, HSPA9, CCT6A, PPP2R2D, C5orf22,
COIL, PSMC3, TUBGCP6, VPS13D, SLC35B2, AFG2A, ATG13, CLCN7, COMMD6, RAPH1, POLR2J, PSMC5, POLR2J3, MMAA, SARS1, RABGGTA, MDP1, SACM1L, ARPP19, TOX4, ZCCHC17, COMMD3, DNAJC1, CDC73, KRT71,
FBXL8, LYPLA2, CCT3, SEPTIN11, PRCC, MCOLN1, YEATS4, PCDH15, WNK4, MRPL53, ABCB8, TFG, IMMT, TLK1, SDHAF1, RSRC2, AVL9, SIPA1L1, DENND4A, CTDP1, MTHFS, ZNF800, ADCK1, NDUFAB1, MADD,
CDK12, DHX35, AKAP1, APEH, ME2, SRSF1, TPD52, GLUD1, HSPD1, UBE2Q1, CA5B, TRAPPC12, FIP1L1, UBR3, CEP78, EIF4H, AMFR, SNRPF, TECPR1, PPOX, TARS2, MRPS35, ARK2N, PRMT2, RAD17,
NDUFA2, CAMK4, CLEC16A, NT5C3A, WTAP, MRPS5, PDK1, BPIFA3, CENPF, CBR4, UBA1, PEPD, CBX8, PAK1, NDC1, MRPL21, UBL3, TPBG, PSMF1, DCAF13, PIGO, SRSF2, HMBOX1, NELFE, KYAT3,
HBS1L, EMC10, SYAP1, TSLIG2, ATP5PF, TMEM106B, ZFP91, PIAS1, SLU7, ZNF428, DICER1, PMF1, REM1, AGTPBP1, UBE2M, RPRD1B, PNPLA2, ZSWIM8, WWP1, PCMT1, ARFGAP2, E2F2, MFAP1, SFT2D3, LMNB2,
METTL17, ARID2, C2orf76, BTN2A1, VDAC3, COPS8, ARMC6, OR2K2, KIAA0586, REL, HPF1, PRDX5, GCOM1, ESF1, GNG2, TMEM209, MAPDA, TYW5, SCO2, TOP3B, FASTKD4, LTA, MTCH2, NDEL1, GPATCH8,
DDHD2, DSC2, THAP12, CREM, CLPB, CARS2, ACP2, SEC24A, NCOA1, RAB37, ETFB, TERF2IP, ACTR5, YEATS2, RHOBTB1, RHOBTB2, ATP5MC1, EXOG, DDX5, LUC7L3, IKBKG, COX6B1, CCZ1B, TIMM29, SARS2,
CTDNEP1, CYTH2, RALY, CLPX, BTBD2, TOX3, CAPN8, ICAM5, CCZ1, PPIP5K2, TRMT2A, NDE1, PXN, HNRNPH2, ATP5MC3, ATP5MC2, ABI1, DHRS7, ESPL1, CDKN1B, VTI1B, MAST2, USP19, OXSM, PATL1,
CNNM2, C19orf47, BLOC1S1, ACYP1, INTS12, TBCK, RBBP6, PARK7, RRAD, GATB, RNMT, FANCM, L2HGDH, VMA12, MAGOHB, GCLM, RBM33, AKR1D1, STK39, CSNK1G3, ELOC, MYO3A, C2CD5, GPKOW
